Excessive Drinking
Homo sapiens, Harmonizome dataset DisGeNET Gene-Phenotype Associations

Link: https://www.disgenet.org/browser/0/1/0/C0683357
Set type: phenotype
Association: gene-phenotype associations curated from genetic association studies
Measurement: genetic association by data aggregation from genome-wide association and other genetic association studies

Genes (12):
ADH1C, BDNF, CRH, CYP2E1, GDNF, GLI2, NTS, POMC, RPS19, TLR4, UCN, UMOD
